Organism: Homo sapiens
Source: miEAA, miRPathDB GO Biological process mature

microRNAs (6):
- hsa-miR-152-3p
- hsa-miR-15b-5p
- hsa-miR-214-3p
- hsa-miR-30b-5p
- hsa-miR-376c-3p
- hsa-miR-4682

microRNA set: vesicle budding from membrane
